Gene set: Cytarabine
Species: Homo sapiens
Database: Harmonizome dataset DrugBank Drug Targets
Description: A pyrimidine nucleoside in which cytosine is attached to D-arabinofuranose via a beta-N(1)-glycosidic bond. (Chemical Entities of Biological Interest Ontology, CHEBI_28680)
Link: http://www.drugbank.ca/drugs/DB00987
Set type: drug
Association: protein-drug associations by manual literature curation
Measurement: association by literature curation

Genes (9):
- SLC22A2 (solute carrier family 22 member 2)
- ABCC10 (ATP binding cassette subfamily C member 10)
- NT5E (5'-nucleotidase ecto)
- DCTD (dCMP deaminase)
- SLC29A1 (solute carrier family 29 member 1 (Augustine blood group))
- DCK (deoxycytidine kinase)
- SLC22A1 (solute carrier family 22 member 1)
- POLB (DNA polymerase beta)
- CDA (cytidine deaminase)
